Organism: Homo sapiens
Source: miEAA, GO Annotations indirect mature (part 2 of 2)

microRNAs, continued:
hsa-miR-4746-3p, hsa-miR-4747-3p, hsa-miR-4747-5p, hsa-miR-4748, hsa-miR-4749-5p, hsa-miR-4750-3p, hsa-miR-4752, hsa-miR-4753-3p, hsa-miR-4753-5p, hsa-miR-4754, hsa-miR-4755-3p, hsa-miR-4755-5p, hsa-miR-4756-5p, hsa-miR-4757-5p, hsa-miR-4760-3p, hsa-miR-4760-5p, hsa-miR-4761-3p, hsa-miR-4761-5p, hsa-miR-4762-5p, hsa-miR-4763-3p, hsa-miR-4763-5p, hsa-miR-4764-5p, hsa-miR-4765, hsa-miR-4766-5p, hsa-miR-4768-3p,
hsa-miR-4768-5p, hsa-miR-4769-3p, hsa-miR-4769-5p, hsa-miR-4770, hsa-miR-4772-3p, hsa-miR-4773, hsa-miR-4774-5p, hsa-miR-4775, hsa-miR-4776-3p, hsa-miR-4776-5p, hsa-miR-4777-3p, hsa-miR-4778-3p, hsa-miR-4778-5p, hsa-miR-4779, hsa-miR-4780, hsa-miR-4782-3p, hsa-miR-4784, hsa-miR-4785, hsa-miR-4786-3p, hsa-miR-4786-5p, hsa-miR-4787-5p, hsa-miR-4789-3p, hsa-miR-4789-5p, hsa-miR-4791, hsa-miR-4793-3p,
hsa-miR-4793-5p, hsa-miR-4794, hsa-miR-4795-3p, hsa-miR-4795-5p, hsa-miR-4796-3p, hsa-miR-4797-3p, hsa-miR-4797-5p, hsa-miR-4799-3p, hsa-miR-4799-5p, hsa-miR-4800-5p, hsa-miR-4801, hsa-miR-4802-3p, hsa-miR-4803, hsa-miR-4804-3p, hsa-miR-483-3p, hsa-miR-483-5p, hsa-miR-484, hsa-miR-485-3p, hsa-miR-485-5p, hsa-miR-486-3p, hsa-miR-486-5p, hsa-miR-487b-3p, hsa-miR-488-3p, hsa-miR-488-5p, hsa-miR-489-3p,
hsa-miR-490-3p, hsa-miR-490-5p, hsa-miR-491-5p, hsa-miR-492, hsa-miR-493-3p, hsa-miR-493-5p, hsa-miR-494-3p, hsa-miR-494-5p, hsa-miR-495-3p, hsa-miR-496, hsa-miR-497-3p, hsa-miR-497-5p, hsa-miR-498-5p, hsa-miR-499b-5p, hsa-miR-5000-3p, hsa-miR-5001-3p, hsa-miR-5001-5p, hsa-miR-5002-3p, hsa-miR-5002-5p, hsa-miR-5003-3p, hsa-miR-5003-5p, hsa-miR-5004-3p, hsa-miR-5006-3p, hsa-miR-5006-5p, hsa-miR-5007-3p,
hsa-miR-5008-3p, hsa-miR-5008-5p, hsa-miR-5009-5p, hsa-miR-500a-3p, hsa-miR-500a-5p, hsa-miR-500b-3p, hsa-miR-501-3p, hsa-miR-501-5p, hsa-miR-5010-3p, hsa-miR-5010-5p, hsa-miR-5011-3p, hsa-miR-5011-5p, hsa-miR-502-3p, hsa-miR-502-5p, hsa-miR-503-3p, hsa-miR-503-5p, hsa-miR-504-3p, hsa-miR-504-5p, hsa-miR-5047, hsa-miR-505-3p, hsa-miR-505-5p, hsa-miR-506-3p, hsa-miR-506-5p, hsa-miR-507, hsa-miR-508-3p,
hsa-miR-508-5p, hsa-miR-5087, hsa-miR-5088-3p, hsa-miR-5088-5p, hsa-miR-5089-5p, hsa-miR-509-3-5p, hsa-miR-509-3p, hsa-miR-509-5p, hsa-miR-5090, hsa-miR-5091, hsa-miR-5093, hsa-miR-5094, hsa-miR-510-5p, hsa-miR-5100, hsa-miR-511-3p, hsa-miR-512-3p, hsa-miR-512-5p, hsa-miR-513a-5p, hsa-miR-513b-3p, hsa-miR-513b-5p, hsa-miR-513c-5p, hsa-miR-514a-3p, hsa-miR-514b-3p, hsa-miR-514b-5p, hsa-miR-515-3p,
hsa-miR-515-5p, hsa-miR-516a-3p, hsa-miR-516b-3p, hsa-miR-517-5p, hsa-miR-517a-3p, hsa-miR-517c-3p, hsa-miR-5186, hsa-miR-5187-5p, hsa-miR-5189-3p, hsa-miR-5189-5p, hsa-miR-518a-5p, hsa-miR-518c-5p, hsa-miR-518d-5p, hsa-miR-518e-5p, hsa-miR-518f-5p, hsa-miR-5190, hsa-miR-5191, hsa-miR-5192, hsa-miR-5193, hsa-miR-5195-3p, hsa-miR-5196-3p, hsa-miR-5196-5p, hsa-miR-5197-3p, hsa-miR-519a-3p, hsa-miR-519a-5p,
hsa-miR-519b-3p, hsa-miR-519b-5p, hsa-miR-519c-3p, hsa-miR-519c-5p, hsa-miR-519d-3p, hsa-miR-519d-5p, hsa-miR-519e-3p, hsa-miR-519e-5p, hsa-miR-520a-3p, hsa-miR-520a-5p, hsa-miR-520b-3p, hsa-miR-520c-3p, hsa-miR-520c-5p, hsa-miR-520d-3p, hsa-miR-520d-5p, hsa-miR-520e-3p, hsa-miR-520g-3p, hsa-miR-520g-5p, hsa-miR-520h, hsa-miR-522-3p, hsa-miR-522-5p, hsa-miR-523-5p, hsa-miR-524-5p, hsa-miR-525-5p, hsa-miR-526a-5p,
hsa-miR-526b-3p, hsa-miR-526b-5p, hsa-miR-527, hsa-miR-532-3p, hsa-miR-539-3p, hsa-miR-539-5p, hsa-miR-541-3p, hsa-miR-542-3p, hsa-miR-542-5p, hsa-miR-543, hsa-miR-544a, hsa-miR-544b, hsa-miR-545-3p, hsa-miR-545-5p, hsa-miR-548a-3p, hsa-miR-548a-5p, hsa-miR-548aa, hsa-miR-548ab, hsa-miR-548ac, hsa-miR-548ad-5p, hsa-miR-548ae-3p, hsa-miR-548ae-5p, hsa-miR-548ah-3p, hsa-miR-548ah-5p, hsa-miR-548aj-3p,
hsa-miR-548aj-5p, hsa-miR-548ak, hsa-miR-548am-3p, hsa-miR-548am-5p, hsa-miR-548an, hsa-miR-548ao-5p, hsa-miR-548ap-3p, hsa-miR-548ap-5p, hsa-miR-548aq-3p, hsa-miR-548aq-5p, hsa-miR-548ar-3p, hsa-miR-548ar-5p, hsa-miR-548as-3p, hsa-miR-548as-5p, hsa-miR-548at-3p, hsa-miR-548at-5p, hsa-miR-548au-3p, hsa-miR-548au-5p, hsa-miR-548av-3p, hsa-miR-548av-5p, hsa-miR-548aw, hsa-miR-548ax, hsa-miR-548ay-3p, hsa-miR-548ay-5p, hsa-miR-548az-3p,
hsa-miR-548az-5p, hsa-miR-548b-3p, hsa-miR-548b-5p, hsa-miR-548bb-3p, hsa-miR-548bb-5p, hsa-miR-548c-3p, hsa-miR-548c-5p, hsa-miR-548d-3p, hsa-miR-548d-5p, hsa-miR-548e-3p, hsa-miR-548e-5p, hsa-miR-548f-3p, hsa-miR-548f-5p, hsa-miR-548g-3p, hsa-miR-548g-5p, hsa-miR-548h-3p, hsa-miR-548h-5p, hsa-miR-548i, hsa-miR-548j-3p, hsa-miR-548j-5p, hsa-miR-548k, hsa-miR-548l, hsa-miR-548n, hsa-miR-548o-3p, hsa-miR-548o-5p,
hsa-miR-548p, hsa-miR-548q, hsa-miR-548s, hsa-miR-548t-3p, hsa-miR-548t-5p, hsa-miR-548u, hsa-miR-548w, hsa-miR-548x-3p, hsa-miR-548x-5p, hsa-miR-548y, hsa-miR-548z, hsa-miR-549a-3p, hsa-miR-550a-3-5p, hsa-miR-550a-3p, hsa-miR-550a-5p, hsa-miR-551b-5p, hsa-miR-552-3p, hsa-miR-556-5p, hsa-miR-557, hsa-miR-5571-3p, hsa-miR-5571-5p, hsa-miR-5572, hsa-miR-5579-5p, hsa-miR-558, hsa-miR-5580-3p,
hsa-miR-5580-5p, hsa-miR-5581-3p, hsa-miR-5581-5p, hsa-miR-5582-3p, hsa-miR-5582-5p, hsa-miR-5583-3p, hsa-miR-5583-5p, hsa-miR-5584-3p, hsa-miR-5584-5p, hsa-miR-5585-3p, hsa-miR-5586-3p, hsa-miR-5586-5p, hsa-miR-5588-3p, hsa-miR-5588-5p, hsa-miR-5589-3p, hsa-miR-5589-5p, hsa-miR-559, hsa-miR-5590-3p, hsa-miR-5591-3p, hsa-miR-561-5p, hsa-miR-563, hsa-miR-567, hsa-miR-568, hsa-miR-5680, hsa-miR-5681a,
hsa-miR-5681b, hsa-miR-5682, hsa-miR-5683, hsa-miR-5684, hsa-miR-5685, hsa-miR-5687, hsa-miR-5688, hsa-miR-5689, hsa-miR-569, hsa-miR-5690, hsa-miR-5691, hsa-miR-5692a, hsa-miR-5692b, hsa-miR-5692c, hsa-miR-5693, hsa-miR-5694, hsa-miR-5695, hsa-miR-5696, hsa-miR-5697, hsa-miR-5698, hsa-miR-5699-3p, hsa-miR-5699-5p, hsa-miR-570-3p, hsa-miR-5700, hsa-miR-5701,
hsa-miR-5702, hsa-miR-5703, hsa-miR-5704, hsa-miR-572, hsa-miR-5739, hsa-miR-574-3p, hsa-miR-574-5p, hsa-miR-575, hsa-miR-576-5p, hsa-miR-577, hsa-miR-578, hsa-miR-5787, hsa-miR-579-3p, hsa-miR-580-3p, hsa-miR-580-5p, hsa-miR-581, hsa-miR-582-3p, hsa-miR-582-5p, hsa-miR-583, hsa-miR-584-3p, hsa-miR-584-5p, hsa-miR-585-3p, hsa-miR-586, hsa-miR-587, hsa-miR-588,
hsa-miR-589-3p, hsa-miR-589-5p, hsa-miR-590-3p, hsa-miR-590-5p, hsa-miR-591, hsa-miR-592, hsa-miR-593-3p, hsa-miR-593-5p, hsa-miR-595, hsa-miR-597-3p, hsa-miR-597-5p, hsa-miR-598-5p, hsa-miR-600, hsa-miR-603, hsa-miR-604, hsa-miR-605-3p, hsa-miR-605-5p, hsa-miR-6069, hsa-miR-607, hsa-miR-6071, hsa-miR-6072, hsa-miR-6073, hsa-miR-6074, hsa-miR-6075, hsa-miR-6076,
hsa-miR-6077, hsa-miR-6079, hsa-miR-608, hsa-miR-6080, hsa-miR-6081, hsa-miR-6083, hsa-miR-6084, hsa-miR-6085, hsa-miR-6086, hsa-miR-6088, hsa-miR-6089, hsa-miR-610, hsa-miR-612, hsa-miR-6124, hsa-miR-6126, hsa-miR-6131, hsa-miR-6132, hsa-miR-6134, hsa-miR-614, hsa-miR-615-3p, hsa-miR-615-5p, hsa-miR-616-3p, hsa-miR-616-5p, hsa-miR-6165, hsa-miR-617,
hsa-miR-618, hsa-miR-619-5p, hsa-miR-621, hsa-miR-622, hsa-miR-623, hsa-miR-625-3p, hsa-miR-625-5p, hsa-miR-626, hsa-miR-627-3p, hsa-miR-627-5p, hsa-miR-628-5p, hsa-miR-629-3p, hsa-miR-629-5p, hsa-miR-630, hsa-miR-633, hsa-miR-634, hsa-miR-635, hsa-miR-636, hsa-miR-638, hsa-miR-639, hsa-miR-640, hsa-miR-642a-5p, hsa-miR-643, hsa-miR-644a, hsa-miR-645,
hsa-miR-646, hsa-miR-647, hsa-miR-648, hsa-miR-649, hsa-miR-6499-3p, hsa-miR-6499-5p, hsa-miR-650, hsa-miR-6500-3p, hsa-miR-6500-5p, hsa-miR-6501-5p, hsa-miR-6502-3p, hsa-miR-6504-3p, hsa-miR-6504-5p, hsa-miR-6505-3p, hsa-miR-6506-5p, hsa-miR-6507-3p, hsa-miR-6507-5p, hsa-miR-6508-3p, hsa-miR-6508-5p, hsa-miR-6509-3p, hsa-miR-6509-5p, hsa-miR-651-3p, hsa-miR-6511a-3p, hsa-miR-6511a-5p, hsa-miR-6511b-3p,
hsa-miR-6511b-5p, hsa-miR-6512-3p, hsa-miR-6512-5p, hsa-miR-6513-3p, hsa-miR-6513-5p, hsa-miR-6514-3p, hsa-miR-6514-5p, hsa-miR-6515-3p, hsa-miR-6515-5p, hsa-miR-6516-3p, hsa-miR-6516-5p, hsa-miR-652-3p, hsa-miR-653-3p, hsa-miR-654-3p, hsa-miR-654-5p, hsa-miR-655-3p, hsa-miR-655-5p, hsa-miR-656-3p, hsa-miR-657, hsa-miR-658, hsa-miR-659-3p, hsa-miR-659-5p, hsa-miR-660-3p, hsa-miR-661, hsa-miR-663a,
hsa-miR-664a-3p, hsa-miR-664a-5p, hsa-miR-664b-3p, hsa-miR-665, hsa-miR-668-3p, hsa-miR-670-3p, hsa-miR-670-5p, hsa-miR-671-5p, hsa-miR-6715a-3p, hsa-miR-6715b-3p, hsa-miR-6715b-5p, hsa-miR-6716-5p, hsa-miR-6717-5p, hsa-miR-6720-5p, hsa-miR-6721-5p, hsa-miR-6722-3p, hsa-miR-6722-5p, hsa-miR-6727-3p, hsa-miR-6727-5p, hsa-miR-6728-3p, hsa-miR-6730-5p, hsa-miR-6731-3p, hsa-miR-6731-5p, hsa-miR-6732-5p, hsa-miR-6733-3p,
hsa-miR-6733-5p, hsa-miR-6734-3p, hsa-miR-6735-5p, hsa-miR-6736-3p, hsa-miR-6736-5p, hsa-miR-6737-3p, hsa-miR-6737-5p, hsa-miR-6738-3p, hsa-miR-6739-3p, hsa-miR-6739-5p, hsa-miR-6740-3p, hsa-miR-6740-5p, hsa-miR-6741-3p, hsa-miR-6742-3p, hsa-miR-6742-5p, hsa-miR-6743-3p, hsa-miR-6743-5p, hsa-miR-6744-3p, hsa-miR-6744-5p, hsa-miR-6745, hsa-miR-6746-5p, hsa-miR-6747-3p, hsa-miR-6747-5p, hsa-miR-6748-5p, hsa-miR-6749-3p,
hsa-miR-675-3p, hsa-miR-675-5p, hsa-miR-6751-3p, hsa-miR-6751-5p, hsa-miR-6752-3p, hsa-miR-6752-5p, hsa-miR-6753-5p, hsa-miR-6754-5p, hsa-miR-6755-3p, hsa-miR-6756-3p, hsa-miR-6756-5p, hsa-miR-6757-5p, hsa-miR-6758-3p, hsa-miR-6758-5p, hsa-miR-6759-3p, hsa-miR-6759-5p, hsa-miR-676-5p, hsa-miR-6760-3p, hsa-miR-6760-5p, hsa-miR-6761-3p, hsa-miR-6761-5p, hsa-miR-6762-3p, hsa-miR-6762-5p, hsa-miR-6763-5p, hsa-miR-6764-3p,
hsa-miR-6764-5p, hsa-miR-6765-3p, hsa-miR-6765-5p, hsa-miR-6766-3p, hsa-miR-6766-5p, hsa-miR-6768-3p, hsa-miR-6768-5p, hsa-miR-6769a-5p, hsa-miR-6769b-5p, hsa-miR-6770-3p, hsa-miR-6770-5p, hsa-miR-6771-3p, hsa-miR-6771-5p, hsa-miR-6772-3p, hsa-miR-6774-5p, hsa-miR-6775-3p, hsa-miR-6775-5p, hsa-miR-6776-5p, hsa-miR-6777-3p, hsa-miR-6777-5p, hsa-miR-6778-3p, hsa-miR-6778-5p, hsa-miR-6779-3p, hsa-miR-6779-5p, hsa-miR-6780a-3p,
hsa-miR-6780a-5p, hsa-miR-6780b-3p, hsa-miR-6780b-5p, hsa-miR-6781-5p, hsa-miR-6782-5p, hsa-miR-6783-3p, hsa-miR-6783-5p, hsa-miR-6784-3p, hsa-miR-6785-5p, hsa-miR-6786-5p, hsa-miR-6787-3p, hsa-miR-6787-5p, hsa-miR-6788-5p, hsa-miR-6789-3p, hsa-miR-6789-5p, hsa-miR-6790-3p, hsa-miR-6791-3p, hsa-miR-6791-5p, hsa-miR-6792-3p, hsa-miR-6793-3p, hsa-miR-6793-5p, hsa-miR-6794-3p, hsa-miR-6794-5p, hsa-miR-6795-3p, hsa-miR-6795-5p,
hsa-miR-6796-5p, hsa-miR-6797-3p, hsa-miR-6797-5p, hsa-miR-6799-3p, hsa-miR-6799-5p, hsa-miR-6800-5p, hsa-miR-6801-3p, hsa-miR-6803-3p, hsa-miR-6803-5p, hsa-miR-6804-3p, hsa-miR-6804-5p, hsa-miR-6805-3p, hsa-miR-6807-3p, hsa-miR-6807-5p, hsa-miR-6808-3p, hsa-miR-6808-5p, hsa-miR-6809-3p, hsa-miR-6810-3p, hsa-miR-6810-5p, hsa-miR-6811-3p, hsa-miR-6811-5p, hsa-miR-6812-3p, hsa-miR-6812-5p, hsa-miR-6813-3p, hsa-miR-6813-5p,
hsa-miR-6814-5p, hsa-miR-6815-3p, hsa-miR-6816-3p, hsa-miR-6817-3p, hsa-miR-6817-5p, hsa-miR-6818-3p, hsa-miR-6818-5p, hsa-miR-6819-3p, hsa-miR-6819-5p, hsa-miR-6821-3p, hsa-miR-6821-5p, hsa-miR-6823-5p, hsa-miR-6824-3p, hsa-miR-6824-5p, hsa-miR-6825-3p, hsa-miR-6825-5p, hsa-miR-6826-3p, hsa-miR-6826-5p, hsa-miR-6827-3p, hsa-miR-6828-5p, hsa-miR-6829-3p, hsa-miR-6829-5p, hsa-miR-6830-3p, hsa-miR-6831-3p, hsa-miR-6831-5p,
hsa-miR-6832-3p, hsa-miR-6832-5p, hsa-miR-6833-3p, hsa-miR-6833-5p, hsa-miR-6834-3p, hsa-miR-6835-3p, hsa-miR-6835-5p, hsa-miR-6836-5p, hsa-miR-6837-5p, hsa-miR-6838-3p, hsa-miR-6838-5p, hsa-miR-6839-3p, hsa-miR-6840-3p, hsa-miR-6842-3p, hsa-miR-6842-5p, hsa-miR-6843-3p, hsa-miR-6844, hsa-miR-6845-3p, hsa-miR-6845-5p, hsa-miR-6846-3p, hsa-miR-6847-3p, hsa-miR-6847-5p, hsa-miR-6848-3p, hsa-miR-6849-3p, hsa-miR-6849-5p,
hsa-miR-6851-5p, hsa-miR-6852-5p, hsa-miR-6853-3p, hsa-miR-6853-5p, hsa-miR-6855-3p, hsa-miR-6855-5p, hsa-miR-6856-5p, hsa-miR-6857-3p, hsa-miR-6857-5p, hsa-miR-6858-5p, hsa-miR-6859-3p, hsa-miR-6859-5p, hsa-miR-6860, hsa-miR-6861-3p, hsa-miR-6861-5p, hsa-miR-6862-3p, hsa-miR-6862-5p, hsa-miR-6864-3p, hsa-miR-6864-5p, hsa-miR-6867-3p, hsa-miR-6867-5p, hsa-miR-6868-3p, hsa-miR-6870-3p, hsa-miR-6870-5p, hsa-miR-6871-3p,
hsa-miR-6871-5p, hsa-miR-6872-3p, hsa-miR-6873-3p, hsa-miR-6873-5p, hsa-miR-6875-3p, hsa-miR-6875-5p, hsa-miR-6876-3p, hsa-miR-6876-5p, hsa-miR-6877-3p, hsa-miR-6877-5p, hsa-miR-6878-3p, hsa-miR-6878-5p, hsa-miR-6879-5p, hsa-miR-6880-5p, hsa-miR-6881-3p, hsa-miR-6882-3p, hsa-miR-6882-5p, hsa-miR-6883-5p, hsa-miR-6884-3p, hsa-miR-6884-5p, hsa-miR-6885-3p, hsa-miR-6886-3p, hsa-miR-6887-3p, hsa-miR-6887-5p, hsa-miR-6888-3p,
hsa-miR-6888-5p, hsa-miR-6889-5p, hsa-miR-6890-3p, hsa-miR-6891-3p, hsa-miR-6891-5p, hsa-miR-6892-3p, hsa-miR-6892-5p, hsa-miR-6893-3p, hsa-miR-6893-5p, hsa-miR-6894-3p, hsa-miR-6894-5p, hsa-miR-6895-3p, hsa-miR-6895-5p, hsa-miR-7-1-3p, hsa-miR-7-2-3p, hsa-miR-7-5p, hsa-miR-708-5p, hsa-miR-7106-3p, hsa-miR-7106-5p, hsa-miR-7107-5p, hsa-miR-7108-3p, hsa-miR-7109-3p, hsa-miR-7109-5p, hsa-miR-7110-3p, hsa-miR-7110-5p,
hsa-miR-7111-3p, hsa-miR-7111-5p, hsa-miR-7112-3p, hsa-miR-7112-5p, hsa-miR-7113-3p, hsa-miR-7113-5p, hsa-miR-7114-3p, hsa-miR-7114-5p, hsa-miR-7150, hsa-miR-7151-3p, hsa-miR-7151-5p, hsa-miR-7152-3p, hsa-miR-7152-5p, hsa-miR-7153-5p, hsa-miR-7154-3p, hsa-miR-7154-5p, hsa-miR-7155-3p, hsa-miR-7155-5p, hsa-miR-7156-3p, hsa-miR-7156-5p, hsa-miR-7157-3p, hsa-miR-7157-5p, hsa-miR-7158-3p, hsa-miR-7158-5p, hsa-miR-7159-3p,
hsa-miR-7159-5p, hsa-miR-7160-3p, hsa-miR-7160-5p, hsa-miR-7161-3p, hsa-miR-7161-5p, hsa-miR-7162-3p, hsa-miR-7162-5p, hsa-miR-718, hsa-miR-744-3p, hsa-miR-744-5p, hsa-miR-7515, hsa-miR-758-3p, hsa-miR-758-5p, hsa-miR-759, hsa-miR-760, hsa-miR-762, hsa-miR-764, hsa-miR-765, hsa-miR-766-3p, hsa-miR-766-5p, hsa-miR-767-5p, hsa-miR-769-3p, hsa-miR-769-5p, hsa-miR-7702, hsa-miR-7703,
hsa-miR-7704, hsa-miR-7706, hsa-miR-7843-3p, hsa-miR-7843-5p, hsa-miR-7844-5p, hsa-miR-7845-5p, hsa-miR-7847-3p, hsa-miR-7849-3p, hsa-miR-7850-5p, hsa-miR-7851-3p, hsa-miR-7852-3p, hsa-miR-7853-5p, hsa-miR-7854-3p, hsa-miR-7855-5p, hsa-miR-7856-5p, hsa-miR-7973, hsa-miR-7975, hsa-miR-7976, hsa-miR-7977, hsa-miR-7978, hsa-miR-802, hsa-miR-8052, hsa-miR-8053, hsa-miR-8054, hsa-miR-8055,
hsa-miR-8056, hsa-miR-8058, hsa-miR-8060, hsa-miR-8061, hsa-miR-8062, hsa-miR-8063, hsa-miR-8064, hsa-miR-8067, hsa-miR-8068, hsa-miR-8070, hsa-miR-8071, hsa-miR-8073, hsa-miR-8075, hsa-miR-8077, hsa-miR-8079, hsa-miR-8080, hsa-miR-8081, hsa-miR-8082, hsa-miR-8083, hsa-miR-8084, hsa-miR-8085, hsa-miR-8089, hsa-miR-8485, hsa-miR-873-5p, hsa-miR-874-3p,
hsa-miR-874-5p, hsa-miR-875-3p, hsa-miR-875-5p, hsa-miR-877-3p, hsa-miR-877-5p, hsa-miR-885-3p, hsa-miR-885-5p, hsa-miR-887-3p, hsa-miR-887-5p, hsa-miR-888-3p, hsa-miR-889-3p, hsa-miR-890, hsa-miR-891b, hsa-miR-892c-3p, hsa-miR-892c-5p, hsa-miR-9-3p, hsa-miR-9-5p, hsa-miR-921, hsa-miR-922, hsa-miR-924, hsa-miR-92a-1-5p, hsa-miR-92a-2-5p, hsa-miR-92a-3p, hsa-miR-92b-3p, hsa-miR-92b-5p,
hsa-miR-93-3p, hsa-miR-93-5p, hsa-miR-935, hsa-miR-936, hsa-miR-937-5p, hsa-miR-938, hsa-miR-939-3p, hsa-miR-939-5p, hsa-miR-940, hsa-miR-942-3p, hsa-miR-942-5p, hsa-miR-943, hsa-miR-944, hsa-miR-95-5p, hsa-miR-9500, hsa-miR-96-3p, hsa-miR-96-5p, hsa-miR-98-3p, hsa-miR-98-5p, hsa-miR-99a-5p, hsa-miR-99b-3p, hsa-miR-99b-5p

microRNA set: positive regulation of cell migration (GO:0030335)
